Cell type: Plasma cell, Kidney, Mucinous tubular and spindle cell carcinoma
Species: Homo sapiens
Database: CellMarker 2.0
Cell Ontology: CL:0000786
Papers: Proteomic profiling identifies novel diagnostic biomarkers and molecular subtypes for mucinous tubular and spindle cell carcinoma of the kidney. The Journal of pathology 2022 (PMID 35043389)
Tissue: Kidney
Condition: Mucinous tubular and spindle cell carcinoma

Marker genes (1):
- SDC1 (syndecan 1): reported as CD138; experiment (PMID 35043389)
